# PMC10349437-40246 2023 Article 511.pdf-6-MAP3K1 MAP3K1

Organism: Homo sapiens
Source: Enrichr library Rummagene kinases
Set type: gene sets mined from supplementary tables of open-access papers
Resource: https://rummagene.com/

Genes (34):
- RBMX (RNA binding motif protein X-linked)
- TMEM14EP (transmembrane protein 14E, pseudogene)
- ENTREP1 (endosomal transmembrane epsin interactor 1)
- STK39 (serine/threonine kinase 39)
- CDH1 (cadherin 1)
- CTBP2 (C-terminal binding protein 2)
- OVGP1 (oviductal glycoprotein 1)
- LCE1B (late cornified envelope 1B)
- GATA3 (GATA binding protein 3)
- FOXO3 (forkhead box O3)
- ESX1 (ESX homeobox 1)
- DMRTB1 (DMRT like family B with proline rich C-terminal 1)
- IGFBP2 (insulin like growth factor binding protein 2)
- CBFB (core-binding factor subunit beta)
- TBX3 (T-box transcription factor 3)
- RHPN2 (rhophilin Rho GTPase binding protein 2)
- CDC27 (cell division cycle 27)
- PTEN (phosphatase and tensin homolog)
- LZTR1 (leucine zipper like post translational regulator 1)
- TMEM14B (transmembrane protein 14B)
- RHPN2P1 (rhophilin Rho GTPase binding protein 2 pseudogene 1)
- TMEM14DP (transmembrane protein 14D, pseudogene)
- TSFM (Ts translation elongation factor, mitochondrial)
- MUC16 (mucin 16, cell surface associated)
- PABPC1 (poly(A) binding protein cytoplasmic 1)
- PABPC3 (poly(A) binding protein cytoplasmic 3)
- PIK3CA (phosphatidylinositol-4,5-bisphosphate 3-kinase catalytic subunit alpha)
- FEZ2 (fasciculation and elongation protein zeta 2)
- TP53 (tumor protein p53)
- PRG4 (proteoglycan 4)
- LCE1C (late cornified envelope 1C)
- NEFH (neurofilament heavy chain)
- LCE1E (late cornified envelope 1E)
- TMEM14C (transmembrane protein 14C)

Study: PMC10349437
